# EZH2 (enhancer of zeste 2 polycomb repressive complex 2 subunit)

Organism: Homo sapiens
Source: LncTarD

Positively regulated targets (2):
- H19 (H19 imprinted maternally expressed transcript): Hepatocellular carcinoma, transcriptional regulation, cell proliferation(-);WNT/beta-catenin signaling pathway(-); PMID 34517264
- HOTAIR (HOX transcript antisense RNA): Urinary bladder cancer, cancer progression(+); PMID 26457124

Negatively regulated targets (8):
- SPRY4-IT1 (SPRY4 intronic transcript 1): Non-small cell lung cancer, histone modification, cell proliferation(+);cell metastasis(+);epithelial to mesenchymal transition(+); PMID 24967960
- RP11-598D14.1: Hepatocellular carcinoma, epigenetic regulation, cancer progression(+); PMID 30718359
- MIR106A (microRNA 106a): Pre-eclampsia, cell proliferation(-);cell migration(-);cell invasion(-); PMID 32320706
- TCAM1P-004: Hepatocellular carcinoma, epigenetic regulation, cancer progression(+); PMID 30718359
- NKILA (NF-kappaB interacting lncRNA): Breast cancer, cell migration(+);cell invasion(+);; PMID 31282094
- NPTN-IT1 (NPTN intronic transcript 1): Nasopharynx carcinoma, histone modification, cell proliferation(-);apoptosis process(+); PMID 26243049
- PHACTR2-AS1 (PHACTR2 antisense RNA 1): Breast cancer, transcriptional regulation, cell proliferation(+);cell metastasis(+); PMID 32312833
- UGP2 (UDP-glucose pyrophosphorylase 2): Non-small cell lung cancer, cell proliferation(-);cell migration(-);cell invasion(-);WNT/beta-catenin signaling pathway(-);apoptosis process(+); PMID 31401873
